# autosomal dominant intellectual developmental disorder 68

Organism: Homo sapiens
Source: Alliance of Genome Resources disease annotations
Evidence codes: IAGP association of genotype and phenotype

An autosomal dominant intellectual developmental disorder characterized by developmental delay/intellectual disability, primary autosomal recessive microcephaly, poor growth, feeding difficulties, and dysmorphic features that has material basis in heterozygous mutation in the KMT2B gene on chromosome 19q13.

Associated genes (1):
- KMT2B (lysine methyltransferase 2B): implicated, IAGP

Identifier: DOID:0061041
Synonyms: autosomal dominant mental retardation 68; MRD68
Parent terms: is a autosomal dominant intellectual developmental disorder
